Phenotype: abdominal dorsolateral adult muscle precursor cell
Species: Drosophila melanogaster
Database: FlyBase phenotype annotations (phenotypic class, or the anatomical structure affected)
Description: An adult muscle precursor cell that is located in a dorsolateral cluster of adult muscle precursors in an anterior abdominal segment. This cluster begins life as a pair of cells associated with the intersegmental nerve and connected to other abdominal adult muscle precursor cells in the same segment by filopodia (Figeac et al., 2010). The cluster remains associated with this nerve through most of development, but migrates to the epidermal histoblast nests where muscle formation is initiated during metamorphosis (Bate, 1993).
Identifier: FBbt:00013243
Synonyms: abdominal dorso-lateral adult muscle precursor cell; DLAMP; DLaP; dorsolateral adult muscle precursor; dorsolateral adult muscle precursor cluster abdominal; dorsolateral adult precursor
Parent terms: is a abdominal adult muscle precursor cell; part of anterior abdominal segment

Genes whose perturbation gives this phenotype (3):
- hid (head involution defective): hid<A329> PMID:20463031
- S (Star): S<IIN> PMID:20463031
- spi (spitz): spi<1> PMID:20463031
